Organism: Homo sapiens
Source: Harmonizome dataset GeneSigDB Published Gene Signatures
Set type: PubMedID
Association: gene-PubMedID associations by PubMedID of publication reporting gene signature
Measurement: association by data aggregation

Genes (52):
RARRES2 TIAM2 COL4A3 ST8SIA1 CD200 CCL17 ANKRD36B CYP7B1 KCNE2 APOE ADAMDEC1 MMP9 ZBTB32 PDZD7 KCNE4 ANKRD36 PLCB4 ASB2 TNFRSF25 PUS1 EXOC3L2 ZNF563 FDCSP MIR155 CCL18
DLL4 TOX2 KLC3 MYO1C SNORA21 SPOCK2 ALPK2 FAAH2 GGT6 TMEM150C GABBR1 UBOX5 SLC35E4 CXCL13 C3 PAPLN WNT5B ADGRG2 COL4A4 RBM5 SMIM43 SEMA5A ORAI1 KIAA0319L ANKRD36BP2
CCL19 GPNMB

Gene set: 18955564-TableS2b
Study: PMID:18955564
Link: http://genesigdb.org/genesigdb/signaturedetail.jsp?signatureId=18955564-TableS2b
